Organism: Homo sapiens
Source: ChEA3, Enrichr query co-occurrence library
Content: the 300 genes that most often appear with the factor in gene lists submitted for enrichment analysis

Co-occurring genes (298):
LCOR, NCOA3, ATRX, CHD9, EGR1, BRWD3, CHD6, TAOK1, PDPK1, NBEAL1, BBX, CDKL5, NF1, MYO9A, BIRC6, ATP7A, LNPEP, UBXN7, VPS13A, BMPR2, PHC3, SMG1, KMT2C, TTBK2, ZNF292,
ZKSCAN1, ZNF41, PHIP, REL, BAZ2B, NFAT5, BPTF, TNRC6B, MGAM, ASH1L, FRYL, MAN1A2, LATS1, LPP, UBN2, ARHGAP42, CEP350, TET2, AFF4, ATAD2B, MKLN1, UBR3, XRN1, ATM, MED13,
NHLRC2, CREBRF, MYCBP2, NCOA2, PIGU, APC, HUWE1, BLTP1, HELZ, ZNF91, AKAP9, VPS13C, LYST, RICTOR, PGAP1, KNL1, KLF12, EFNA2, FAM135A, DMTF1, RASA2, SHPRH, AKAP11, NIPBL, DST,
VPS13B, JMJD1C, CEP97, RFX3, ZNF518A, INSL6, ATF7IP, BRWD1, USP34, UBR1, DMXL1, HIPK3, ATP11C, REV3L, ARID2, ZKSCAN8, ZNF148, ZFHX3, PIK3C2A, PTAR1, LRCH3, KMT2A, QSER1, MELTF, CDK6,
CBL, ASXL2, TRPM7, PMEPA1, MINDY2, ARID5B, LRP6, XIAP, TAF1, ANKRD12, ZNF780B, PIKFYVE, EXOC6B, CCDC7, SRCAP, KLHL24, MIB1, CLOCK, AFF1, WNK1, RBM41, CLASP2, PPARA, SCAF11, ERCC6L2,
ANKRD17, CPEB4, ARID4A, MAP3K2, ZNF678, CCDC186, CTDSP2, PIK3CA, CHD2, HOOK3, AURKB, SMCHD1, CDKN2AIP, ANKRD26, RFX7, ZBTB33, CHIC1, APOOL, FGD6, GPATCH2L, SETX, KMT2E, ALMS1, PKN1, ARHGAP5,
ROCK1, TCF7L2, FER, ERC1, RPS6KA3, ROCK2, MRTFB, SETBP1, CCSER2, BRD10, ZBTB44, ITPR2, DMD, SNX13, ITGB8, TOR1AIP2, WDFY3, TIA1, PSD3, DENND4A, TOGARAM1, ERBIN, SLC4A7, ARHGEF12, DENND1B,
TTC14, RBM12B, ETNK1, CHM, OXR1, SOS1, ZNF674, UTRN, DHX8, PCDHB16, MON2, PTPN18, HOOK1, MTUS1, STAG2, PXDN, ZFX, RANBP2, PIK3R1, ZDHHC20, TRPS1, TRIM2, BRAF, DGKH, EP300,
PRRC2C, ZBTB41, PDE4DIP, MBNL1, ZMYM4, IGF1R, DMXL2, SETD2, SLC9A7, SMAD5, ZNF280C, ZNF652, TASOR2, N4BP2, COLEC11, ELK4, PRKCSH, SKIL, MYSM1, TAB3, REPS2, NCOA1, TUT7, CELSR1, UBR5,
FAM13B, SYNE2, MACF1, IDS, OGT, STRN, BTAF1, ZNF605, ANK2, PHF14, RAPGEF6, IL6ST, MAN2A1, HHAT, SERPINB8, RC3H2, RAB30, HMBOX1, GOLGB1, USF3, HYCC2, EDEM3, INO80D, ATP2B4, AP4E1,
FZD9, RSF1, USP9X, THOC2, ZNF37A, PTP4A3, PHF6, LGALS12, TRIP11, ADGRV1, CALD1, MAML2, ZNF182, STXBP5, ZFYVE16, BRIP1, ABCA1, CASP8AP2, REST, ZNF638, PIAS1, ANTXR1, TMOD2, ZNF711, BCLAF1,
NIN, PCNX1, ACAP2, SLF2, PRR14L, ZNF107, ZNF644, LRIG1, PBX1, CAMSAP2, CNOT6L, CADPS2, TCF12, MBNL3, CCL14, EEA1, ARID4B, PUS7L, SPICE1, BCLAF3, ZDBF2, UHMK1, DDI2

Transcription factor: ZNF81 (zinc finger protein 81)
